Organism: Homo sapiens
Source: ChEA3 tissue library, urinary
Content: genes co-expressed with the factor in samples of this tissue

Co-expressed genes (300):
ZNF207, CEP83, TAS2R43, TAS2R31, XPO1, ZNF594, ZSCAN12, CLDN20, TAS2R15P, ZNF8-ERVK3-1, RP11-578F21.1, TAS2R30, ZFP30, PTBP2, TAS2R19, TMEM161B, RP4-814D15.1, TAS2R13, MTBP, ZNF230, HACE1, CEP57L1, ZNF17, NAA25, MMS22L,
G2E3, MPHOSPH9, TAS2R20, RP11-673D15.8, RP11-210N13.1, MYSM1, RP11-288K12.1, MGA, ZNF235, ZNF451, TAS2R46, MATR3, SRSF10, PROX2, DCLRE1C, TAS2R50, HELLS, ZNF780B, BTN2A3P, PANK3, NHLRC2, UBE3D, RP11-474L11.5, CEP97, SHPRH,
ZNF417, PTCD3, RBM22P4, ZNF570, ZNF546, ZNF283, THADA, ZNF708, ZNF484, ZRANB3, FANCM, RP11-477E3.2, RIF1, TAS2R64P, FBXO22, CEP295, SPICE1, AQR, RP3-468K18.6, FSBP, ZNF714, DCAF16, ZNF776, RP11-63K6.1, KHDC4,
ZNF615, ZNF514, TSSK4, ICE2, RP11-436M15.1, ZNF81, ZNF566, MTND1P32, ZNF234, ZNF587B, MCM9, KNTC1, NEU3, GEN1, NAA30, TAS2R63P, PTCD2, RBM41, DDX55, MTND4P32, CPSF2, N4BP2L2, GTF2H2, SRP72P2, RP11-210K20.6,
RP11-75A9.3, FCF1P5, ZNF510, ALG10B, MCM8, AC010522.1, MTX3, TOR1AIP2, POLQ, RP11-420K10.1, GPATCH2L, TUBE1, RP11-1174L13.2, PTAR1, ZNF260, NUP43, RP11-144O23.8, MED23, RP11-5N19.3, SRMP2, NR2C1, ARL17B, S100PBP, TRIM59, BTBD18,
NKTR, ZC3H14, BRIP1, BMPR1A, ZNF587, FANCD2, RP3-408N23.4, VHL, LRIG2, RPL21P121, NPAT, ZNF461, TAS2R3, C6orf163, TRDMT1, DDX52, INTS4, SENP6, THAP6, DNAJC24, RP11-192M23.1, ZKSCAN8P1, BMS1P1, FSD2, ANAPC5,
SKIC3, ALMS1, LINC02210, GTF3C3, RABGGTB, ECT2L, RP3-522J7.5, TEFM, ELP2, RP11-30L15.4, MTCYBP32, CCDC14, SLFNL1, RP11-673D15.9, MAPKAPK5, NUP155, USP45, TUBGCP5, SCAI, ZNF100, CTDSPL2, EDRF1, SUV39H2, ANGEL2, EP400P1,
WDR33, HMGB3P21, NUFIP2, ARL17A, PRPF39, ZNG1A, TTF2, CTD-2522E6.4, YTHDC2, DPH6, XPO4, MON2, ZNF621, AFG2A, DOP1A, ARHGAP11B, G3BP1, HSPA8P3, CEP44, ADAT2, ZNF530, QTRT2, RBMX, AGO3, ZNF678,
RBM28, STAG3L5P, DMTF1, CAND1, HNRNPRP1, ZNF772, CCDC150, ZNF529, TRAPPC8, ZNF782, ZNF431, UGGT1, MTREX, ZDHHC17, ZFAND4, ZFYVE16, HMGB1P14, SLC60A2, RBM15, HELZ, NAPB, ESCO1, TUT4, ZNF606, POLR1A,
MTPAP, POLG2, TBC1D31, CTD-2026D20.3, DUTP2, ZNF507, TASOR, ZNF254, NCBP3, ZNF221, SMG1, ATG12, TYW5, GSTCD, ZMYM2, TMEM67, ZSCAN25, PAPOLG, LAP3P1, ATM, WDR12, ORC2, HERC4, FERRY3, RPGRIP1L,
GPR151, RP11-114M5.1, ATP8A2P2, WDR36, FAM186B, DPY19L3, AC002543.2, PBRM1, ZNF8, HAUS3, OTUD3, RPS6KB1, FANCB, ZKSCAN8, GPR22, SMYD4, DGCR8, IFT80, RP11-315D16.2, KNL1, CEP350, HNRNPH1, LMBR1, ZNF37BP, SYCP2L,
FZD3, CTD-2540L5.9, WDR27, MED17, MRE11, EMC3-AS1, PAXIP1, TEX10, ZNF543, OMG, BTBD10P2, RPL7AP2, ZNF790, CENATAC, RAD51B, MDN1, ZNG1F, CEP78, RP11-226E21.4, U2SURP, ST7L, FKTN, NEK4, PRP4K, GUF1

Transcription factor: ZSCAN23 (zinc finger and SCAN domain containing 23)
